PMC4051124-1471-2164-15-256-S3.XLSX-WES HSE-TBK1 1-Target TBK1
Homo sapiens, Enrichr library Rummagene kinases

Study: PMC4051124
Set type: gene sets mined from supplementary tables of open-access papers
Resource: https://rummagene.com/

Genes (251):
ABCA13, ABCB5, ABCB6, ABHD8, ACADL, ACSBG2, ACSF3, ACSM2A, ACSM2B, ACTBL2, ADAMTS16, ADAMTS4, ADCY10, AHNAK, AKAP4, AKAP9, ALDOB, ALKBH8, ALPK1, AP1G1, AP3B1, ARAP2, ARFGAP1, ATG2B, ATM,
ATOX1, ATP8B4, BAHCC1, BCL11B, BIRC6, BLMH, BPIFA3, BRCA2, BRICD5, BSN, CA14, CCDC18, CCDC59, CCDC66, CCDC88B, CD2BP2, CDC27, CDC42BPB, CDH18, CDHR3, CELA3A, CELA3B, CELSR2, CES3, CLCA4,
CLCNKA, CLCNKB, CMYA5, CNTNAP1, COL12A1, COL23A1, COL6A3, CPNE3, CRYBB3, CSAD, CWF19L1, CYP7A1, DNAH2, DNAH3, DRD4, DRG2, DUOX1, DYNC2H1, EFS, EIF2A, ENPP4, ENTREP3, EPHA2, EPRS1, ERMP1,
FAM151A, FAM209A, FAM209B, FAT1, FBXO48, FGF18, FLG2, GALP, GOT1, GPR137B, GPR84, GZMA, HCN3, HERC2, HIVEP3, HLA-DQA1, HLA-DQA2, HSPA2, HYDIN, ICA1L, IGSF3, ILDR1, IMMT, IPO8, ITPR1,
KCNK16, KCTD10, KIAA0513, KIAA1210, KIDINS220, KIF13A, KLHL25, KLHL28, KMT5A, KNTC1, KRTAP9-2, KRTAP9-3, KRTAP9-4, KRTAP9-6, KRTAP9-7, KRTAP9-8, KRTAP9-9, LCN15, LGR4, LILRA1, LILRA2, LILRA3, LILRA4, LILRA6, LILRB1,
LILRB2, LILRB5, LMAN1L, LRFN3, LRIG2, LRRC31, LRRN3, LUC7L, LVRN, MAGEE1, MAP3K1, MEP1A, MKRN2, MMP9, MPEG1, MRPS34, MSRB1, MTSS1, MUCL3, MYBPC3, MYG1, MYH15, MYH7, MYO16, MYO7A,
MYOM2, MYOM3, NAALAD2, NAXE, NCAM1, NCAPD2, NCAPG2, NDUFAF6, NES, NR1I2, NRK, NRXN3, OBSCN, OR10G4, OR10G7, OR10G8, OR10G9, OR51G1, OR52E6, OR52E8, OR52R1, OSBPL3, PATJ, PCDH7, PCDHGA1,
PCM1, PDE8B, PIK3C2G, PIK3CB, PKD2L1, PLA2G4C, PLCXD3, PLEKHH2, POLE, POLR3E, PPFIBP2, PROSER1, PRRC2C, PRSS55, PSD2, PTPRB, PTPRJ, PTPRT, RAD50, RADIL, RARG, RASSF8, REXO1, RFX2, RHBDD1,
RIMBP2, RPA2, SCN3A, SEC31B, SEL1L, SFI1, SI, SIPA1L2, SLC24A4, SLC34A2, SLC37A1, SLC5A3, SLC66A1, SLC6A2, SNX7, SPTB, SRSF6, STARD3NL, STARD8, STXBP5L, TACC2, TAF12, TBC1D24, TBK1, TBX18,
TBXAS1, TDRD9, TECTA, TENM1, TENM2, TESMIN, TET2, TM4SF20, TNFSF13, TPM4, TRIM54, TSC2, TTN, UBE2V2, VCL, WDR18, WFS1, XDH, XK, XPR1, XRN2, YIPF4, ZBTB4, ZDHHC6, ZMYM6,
ZNF217
